# SYK (spleen associated tyrosine kinase)

Organism: Homo sapiens
Source: KEA3, prePPI library
Content: binding partners predicted by PrePPI

Interacting proteins (2552):
P2RY12, RAB27B, UGCG, CCNE2, SPAG9, TUBB2B, VRK1, IL6R, NIM1K, ARHGAP5, BCL11A, PVR, BAG5, CLEC7A, MAK, PDCL3, PRAM1, CCL15, PAX5, PARG, SWAP70, FNBP1, CTNNB1, PCDHGB5, MASP2,
AIMP1, PRKACG, HDAC7, MBNL3, TRAF6, CERT1, CNR2, UBQLN1, TAOK1, OSMR, COL18A1, PIGC, HSD17B12, PF4, CDHR1, MBD4, FGF3, PXK, IGF1R, NTRK2, ACOX1, MYLIP, PADI6, WWC1, ELOVL1,
LHCGR, ACSL3, VTN, TBXAS1, DSC2, SPOCK3, CXCL8, MS4A1, ITGAV, PRKCI, SH3BP2, TOR1AIP1, TSC2, RNF139, SHC1, FBXO4, CDH5, ZAP70, EPHA5, MAP3K5, OPRD1, OLR1, PRKAG1, VTI1A, STAT1,
SLC16A10, CALCRL, GSTO1, MAP3K13, CRP, FNDC3A, PDCD1LG2, NFKBIE, SPG21, GPR139, TNFRSF13B, ESRRA, FKBP1A, STX4, ABI1, DGKD, PREX1, ACTN4, STARD5, CNST, DLG1, GDNF, CTTN, CDH18, HOXC11,
ITGA10, RBM14, HDAC1, FAT2, LEPR, CTSH, JUNB, TUBA4A, CPLX3, AR, SPTA1, CCNT1, MICA, SIK2, HTR5A, NCEH1, NACC2, LMTK3, MSH6, CACNA1G, P2RX7, CASR, ARHGEF10L, C3AR1, DLX6,
RCAN1, DYRK1A, ASH2L, SH3BP4, EXOC5, CDK4, FZD4, PRDM16, TNFSF11, MCOLN3, AKIRIN2, SP110, CD72, NLRP12, XK, ADAMTS1, DOC2A, S100A9, MARK2, H2AX, CUL2, FLT3, SMAD6, APPL1, SH2B2,
CSNK1E, AKT3, CAT, CD7, GAB1, EPHB4, BARX1, POT1, SH2D5, ARAP3, TICAM1, TRIB2, ACIN1, PKD1L1, ACACB, TCIRG1, PCDH1, SLC4A1, FCRL3, ACACA, ADA, LYZ, ALOX12B, BAMBI, RBM5,
EYA3, ILF3, USP7, DDOST, PCDHGA8, GRK1, ICAM2, CRKL, TRIM25, CRK, IRAK4, NSF, STX1A, HLX, F7, SUPT6H, CMTM7, AKAP1, LGALS9, NEK6, SORBS1, SLC25A13, NCAM1, AOAH, HSF1,
CCM2, EREG, NR1H2, UNCX, RNF128, MUSK, RNF180, TLX1, TGFB2, MDM4, IFNGR2, CDX2, C1QC, SLAMF7, CADPS, PCBP2, ARIH2, RET, HSPD1, NECAP2, IL22, MET, GMFG, TNFSF4, SOD2,
SH2D1A, RALA, DHRS9, PLEK, FGFR3, MID1, FCGR2B, MMS19, TGFB3, SYN1, AURKA, HGS, CPLX4, PATZ1, DPP4, DOCK1, WNK1, FGF14, ARHGEF2, IL27, SH3RF1, EPHA8, THOC1, ITGA5, RIOK3,
SLIT2, SMAD3, CRX, NCOR2, UBE2N, WNT10A, CSNK1G2, P2RX4, IL1RAPL1, TAP1, DNAJA2, STX1B, HADHA, CD1D, CD48, APP, INSR, LPAR2, PDGFC, AKR1A1, MAP3K4, LAMA5, MAP4K5, INS, PSMA2,
GLI2, OXSR1, NIBAN1, ABCG1, FGFR4, CCL18, BDNF, LCP2, BARHL2, SP100, PPP1R12A, KISS1R, PCDHB8, MDM2, ISLR2, CDKL5, ZFHX3, CDH20, ITGA3, RREB1, FGF7, SUZ12, TLK1, PRL, TRIM24,
VWC2, ERBB3, KALRN, CASP8, SLC38A9, DUSP3, NFX1, ETV5, LGI3, TUBA1B, CCR2, NLRX1, CUL4A, CCL3, CDH13, RBPJ, FYB1, THEMIS, PPP2R1A, GNAI2, IL2, KIR2DL1, TNFRSF1A, ACVRL1, MST1R,
EPN2, GATA2, AFAP1L2, NSD1, CDKN1B, GPAA1, SRMS, BCL6, APIP, CFLAR, LPCAT1, STXBP3, PKN1, RHOH, AKT2, VAV2, PPP1R2, IL19, SNCA, MAPKBP1, JAK2, BIRC2, PTK6, FREM2, MED26,
TNRC6A, PCDH19, UBN1, FCGR1A, VSIR, SKAP2, PDPK1, JAG2, ARFIP1, SLIT1, PRKACA, CYP4F8, PARD6B, ELOVL3, BLOC1S3, FCGR3A, PLK4, IL7, LIF, QKI, CELSR1, TUBB1, KCNQ1, DSG2, CCL24,
AOPEP, ABRA, PRDX1, PRDX2, SLC25A12, TGFB1, BMS1, GRM4, ADCY3, MCTP1, FFAR4, S100A13, GTF2H1, TIE1, PPARG, ITGA8, SORL1, CXCL11, ZEB2, MAT2A, KIN, PLK2, INPP5D, MAP3K2, SGSM3,
EBF1, FGD5, SLC38A1, NDUFS4, BRAF, CAV1, ADORA2A, NRP2, TIPE2, STK24, AKAP11, ERP29, KPNB1, CASP3, GPS2, PLXNC1, AGER, PKIB, HTR1F, IL11, TXK, MAP3K20, BIN1, DOCK7, STUB1,
IRF1, SUMO1, CORO1A, ARRB2, TTF1, CFD, HMOX1, CNTFR, GSK3B, SOX9, CANX, PRKX, CHRNB2, ULK1, RPS6, L1CAM, C2, C4BPB, LLGL2, KITLG, TREML1, PDLIM7, PECAM1, PRKAR2A, FAM3D,
EPB41L5, NBN, CCL19, COL3A1, MINK1, IFI16, COLEC12, TFCP2L1, APOA5, SLC6A4, CTCF, LRRK1, BECN1, DRD1, SLC38A7, HCAR2, ITGB5, TUBB, PEAR1, CYB5R1, ADORA1, BHLHA15, TRIB3, CFP, FLI1,
RBPMS, PTPRK, CD276, EXOC3L1, MAP2K3, P2RY6, CCNE1, SMAD1, NEK3, AP2A1, PTPN2, SPRY2, WASF2, LIPC, HTR6, SUV39H1, CX3CL1, NR1H3, IL12RB2, TLR2, CSF3, RBM19, SELP, BCL11B, NABP1,
MSR1, PLCB4, LAX1, LYST, VHL, DST, TRAF2, FCHSD2, CCL16, TPI1, MAPT, FUT8, C5AR2, ACKR3, SATB2, CD27, TNFRSF14, MAMDC2, TNFRSF1B, MAPK10, CAD, TCF21, TENT5A, COBL, DUSP6,
NLRC3, SUMO2, YWHAH, INSRR, BMPR1A, CTNNA2, CCL3L1, SIGIRR, IL2RB, GUCY2D, HACD2, PDE7A, CMA1, ASB1, MYLK2, GHSR, NDUFAB1, PLCG1, TRPM7, FERMT1, PTK2B, FOXO1, CR1, FGF10, VEGFB,
SDF4, TRIM10, CD33, DOK3, LHX6, APOC2, NPR3, MLKL, ADAM17, EHD4, PCDHGA5, FLOT2, CCL4L1, SERPINB9, NCAN, RIMS3, VIM, ATP6V1H, SPRED2, IGF2BP1, ATM, EXOC6, ICAM4, TPST2, SP1,
FCRL2, SPACA3, LIN7C, GLRA1, TRIM38, STAC, SHC3, NEK1, SMC2, SORBS3, CHRNB4, UBE2B, CEACAM1, SLC36A4, S100A8, MAP3K6, KAT2B, SLC38A3, DDR2, ROBO4, HTATIP2, SYK, NUMBL, SMARCA4, PCNA,
C1QB, PFAS, MPPE1, CLN3, YWHAE, REPS1, GRB2, FOXJ1, FES, LY9, PKDREJ, ZAN, SOCS2, FPR2, RELN, IGF1, TUBB6, PSTPIP1, IL9, C5, DAPP1, PLA2G4A, SGK3, MCTP2, AKAP3,
PCDH12, TBK1, GARS1, HMGB1, ARHGAP27, GALNT1, EIF2S1, CAPN10, STK3, CKLF, FAM3B, VCP, PEX2, TRMO, C4A, GSN, CSNK1A1, TXNIP, LY6E, TNFRSF4, NIPBL, CBLL1, HTR7, DERL3, TGFA,
TOP2A, PLA2G1B, IRF7, GIMAP5, MARK3, IL2RA, NUDT4, FGF21, GSK3A, IRAK2, M6PR, YWHAG, TBX18, CKS1B, STK39, LHX5, EMX2, CCL5, WEE1, PTGES, ACP5, PSMB8, PRKRA, SIRPB1, PXN,
MAP3K21, SIGLEC5, PLP2, OXT, PARP1, CISH, SLC18A1, JAML, OSM, WBP2NL, NFATC2IP, IFNGR1, NFAM1, CBFA2T3, SCFD2, ILK, SLC18A2, RB1CC1, S100A14, TACR1, GADD45B, LECT2, XCL1, SMG1, EXOC6B,
NPY5R, COG7, FRMPD4, RGN, NOD1, XRCC5, PRKAA1, PCDH20, IFNAR2, PTGER4, CD58, TBX5, CLSTN1, ERCC8, PI4KB, CASP1, STAP1, YY1, FRK, GFUS, HRAS, FGR, VAV1, TRMT1L, TREM2,
CDC27, IL1R2, ACTG1, LTA4H, ITGB2, ITGA11, EPHB2, NLRP3, IL1B, STK38, CSNK2A1, CLK3, TNF, GPRC6A, UBR4, C9, CCRL2, AMIGO3, SPRED1, NTRK1, ACR, CELSR3, EEF2K, HSPA4, DCX,
IRF9, ATXN1, P4HA1, DRD3, CAMK1D, NMT2, SATB1, STX2, DCDC2, SELPLG, RALBP1, FAF1, USP39, HIF1A, CDK12, CCKBR, CARD9, CD2AP, DOK2, GAPVD1, TCEA1, RTN4, STYK1, HACD4, IRF3,
JAK1, SELE, GAPT, GOLGA4, HTR2B, IL1A, DEGS2, GRK5, FPR1, HGF, CXADR, BAIAP2, TP53, NR2C2, TIPARP, PKN3, MEGF10, TBC1D8, HLA-DMA, MAOB, IL20RB, NF1, PRLR, GAB2, APOBEC3G,
PRKCB, MOG, CHUK, ZFP36, ARHGEF7, ACVR1C, PSMA3, FADS3, PLXNA3, IL10RB, ITK, TUT4, CLIC4, STK32C, PCDHGA11, OR1D2, MAPKAPK3, CD226, KAT6A, TFG, CDK5, A2M, PIK3R2, CDH6, FGF1,
COLGALT1, ARNT, CXCL1, GPR65, SPIB, APOA2, FGF2, LAT2, AGRP, COL8A2, LTB, SEPTIN2, BCAR1, IFIH1, EFNB1, RCAN3, STEAP2, RNF216, IGFBP7, FCER1G, EPO, SOX4, RAB11FIP4, CAB39, SHH,
SRC, RIPK2, TRIM21, SLA2, ASPHD2, CPLX2, SIX4, PSME2, TAPBP, UHRF1, RHOA, CXCR5, FGF5, SETD2, AP3B1, SMARCB1, FCN1, PLEKHO2, DYRK2, CYB5R3, RPH3AL, AKT1, NKAP, CAMKK2, HACD3,
DUSP4, TYROBP, GTF2A2, ASNS, IL6ST, EMD, FCN2, ACOT2, CRTAM, JMJD6, ALOX5AP, MAGT1, SOCS3, SLK, ICOSLG, NEDD9, CRYAA, IL13, TAP2, DTX3L, IL2RG, BDKRB2, MAP2K4, MSN, CD5,
ABI2, CD79B, KIT, IL22RA2, EXOC2, VPS33B, ATG10, ICAM1, CERS6, CDKN1A, PICK1, LRSAM1, FGFR1, SH2D4A, KCNK3, CUL5, CCND3, JAK3, EDNRB, MPZL2, SLC30A8, WWP2, SLC11A1, NOG, SND1,
CCL26, CPNE3, PRKD2, KCNMB4, ITLN1, LHX1, EPHB3, PIAS1, TECR, NKX6-1, LATS2, PLD2, SOX8, MC4R, BIRC6, CX3CR1, CSF2RB, NLK, TRIM28, TINF2, SYMPK, MARCO, CHRM5, KLF2, TPX2,
FLT1, ZNF106, PRKCA, WFS1, MPZL1, PELI1, GABPA, RPS10, LY96, ITGA6, TRAF5, CD53, PEX5, NMUR1, HMGB2, CDS2, CALR, ITGA9, MYLK3, PLCE1, RORA, GREM1, AP2S1, AQP9, CEBPE,
RPS6KB2, MUL1, SASH3, NFAT5, BLM, THBD, AP2B1, CEP43, CXCL10, GNAZ, CLPTM1, SOX2, PIK3R1, SHD, IL12B, SIT1, DNMT1, TNRC6B, RNF168, PFKFB1, TLR1, PSMD3, PLA2G10, DUSP22, UBXN1,
RPS6KA2, NELL1, C1S, CYB5R4, ALS2, IGFBP5, CAMP, CAPRIN1, MIER1, CCDC88A, KLF6, NMI, CXCL9, CREBBP, HRH1, SP3, WDR48, C8A, PRKCH, S100A4, UBE2V1, DSCAM, RBL2, RNGTT, CD14,
EXOC8, CD37, TRAF3IP2, ASTN1, HPGDS, WNT16, TGFBR1, SPINT1, PAICS, PTK2, SCAMP5, ZNF675, AGO2, VTI1B, C3, UBTF, PXDNL, SEC16A, SIGLEC9, RNF31, FOXO3, HMX2, RALB, ITGA1, TNFSF15,
CBLB, DGKG, CALCR, RGS19, PEBP1, DRD2, EPHA1, PDIA4, CEBPB, MC5R, BABAM2, ACBD3, IKBKG, CD40, PDGFRA, ITGAM, CDKL3, ARHGAP15, POLL, BMP2, ALK, CAPNS1, STXBP4, PIK3C2B, PTPRE,
SHE, PDPN, SYT1, TLR3, TRAF3, PTAFR, ADAM9, FCER1A, HSD17B11, PADI4, TNFRSF8, TAF9, KRT1, GLUL, COL20A1, PLEKHG5, SLC7A7, GLMN, THY1, ITGB3, SLC6A6, PCDHGB7, AMBP, CACNB4, MAPK1,
MAP4K3, MTRR, CDK9, EIF4G1, MYOF, EPHA2, CLN8, DEPTOR, CYRIB, HERPUD1, HCAR3, CRIP3, CTLA4, PTGDR2, HLA-DOA, VRK2, HPS1, POLR3G, SYTL4, ADRB3, PDCD6IP, CLNS1A, NEDD4L, SBK1, UNC13A,
ABL2, MYD88, ABCA1, NUAK2, ELOVL5, MAST3, NPM1, TREML2, SOX18, GAK, TOLLIP, F3, CTNNBIP1, AZU1, HLA-C, MICB, SOX6, ARR3, MMP14, UBD, VARS1, LPIN2, GPR183, PIWIL2, IL18R1,
CD80, EPOR, ACVR1B, NUB1, BARD1, KDM6B, SCAP, MBNL1, MOS, PDGFRB, FADS2, NFYC, ROCK2, NECTIN2, FYRD1, STK4, CUL3, VRK3, ZFYVE9, ACTR3, IL15, HIPK1, ACLY, DCSTAMP, FGD4,
TRAT1, MOB1B, RAB3D, NISCH, VEGFC, IKBKB, PIK3R3, VEGFA, RASGRP3, KLF10, ENOPH1, RIMS1, CXCR3, IL27RA, S1PR4, P2RY1, ROR1, PKMYT1, IKBKE, SCRIB, URI1, VPS28, HDAC5, YWHAQ, PCDH11Y,
PXDN, TNFAIP3, CYSLTR1, DAXX, SELL, HSPA5, NPHS1, LTBP2, TASL, MIA3, DYRK3, KCTD5, POMK, STK40, IL5, SH2D3C, MAPK8IP2, KRAS, HNRNPK, LTB4R, DBNL, DAPK2, MS4A2, NMBR, ACKR2,
PKIG, PTPRA, PRKCE, CRYAB, AGGF1, IFNG, CHEK2, MAP3K7, MTOR, CSNK2A3, HDAC3, PLCB2, FASN, ANGPT2, BOC, ANXA2, TFEC, FN1, PSEN1, USP25, BAD, GPX1, PTPN11, CXCL3, ARHGEF6,
TCF3, PIK3CA, SMURF1, GIT2, IL13RA1, ACOT7, MGRN1, GATA4, IBTK, ITGB4, PDCD10, CD36, SNX20, CAMSAP3, OLAH, TNFSF13B, RIMS4, CSF1, CBL, NPC2, DSC3, TRIM22, EDN1, CD3D, TUB,
PPBP, RGS4, HNRNPU, CCNY, PTGS2, RAB27A, TBC1D22A, CDH10, ELF1, LTC4S, HSPA8, PSMB7, PSIP1, DLEC1, HTT, COL16A1, RAF1, MAVS, LIMK1, EGFR, CHRFAM7A, PYCARD, PCSK5, CCL8, PAK6,
SRA1, DAB2, CD38, VCAN, OTOR, BANK1, AVPR1A, GRM1, GPS1, P2RX5, PSKH1, CSNK1D, SOCS7, DRD4, INHBB, CXCR4, DDX3X, EIF2AK2, POLDIP3, ADGRE1, PRKAA2, FGF9, MBL2, ERBB2, KPNA1,
CCR7, CAPN1, MLYCD, ITGAL, PKDCC, FGD2, ARHGEF38, PLA2G4B, SLC44A2, CCR5, IPO5, NFKBIA, PANX1, HOMER1, PDX1, GOPC, CAMK2B, SGMS1, UBASH3B, HCK, SLA, CDC25C, RCAN2, THNSL1, CHST15,
P4HA2, PTGS1, PTGR1, USP33, CCR1, MAP4K4, RGS18, SEC23A, PTGES3, DUOX1, SRCIN1, NLRC4, EDN2, VSIG4, HAVCR2, SNCG, HOXA5, ITGB7, TTBK2, CXCL14, STK11, ALMS1, TOP1, PLEKHO1, ALOX12,
TUBAL3, NMUR2, MAPK3, AICDA, RAPGEF4, NOS3, NDFIP1, CCR8, TBX21, TSHR, CD247, PSMD4, SYT4, PAX1, CD47, TUBB8, FKBP15, CDHR3, CHRNA6, STRADB, CARD11, SCYL2, TUBB4B, STARD3, MATK,
CDC14B, IKZF1, VEGFD, AMIGO1, CD300A, PCDH8, CD83, RBBP4, STON2, CD6, BIRC7, DUSP1, CHRNA4, PIK3CB, MAPK9, ITSN2, CD8A, NCR3, BDKRB1, TTLL1, STX7, LPL, SIGLEC10, CXCL12, GH1,
NECTIN1, WWP1, PTGIS, SNX6, ROR2, STAR, CD200R1, UBE2V2, IQGAP1, FST, UHMK1, MPZL3, EEF1D, CARTPT, USF1, EZR, MASTL, SKIL, CHD7, NCOA3, TERF1, MITF, MIF, PLCG2, CFTR,
NUP85, STIM2, RIN3, KAT5, ERRFI1, PCDHB2, TUBA3E, MAP3K14, REL, BRCA2, PFKFB2, CDC25A, ZBTB32, BTK, APOBEC3F, DAG1, SLC43A2, PROX1, ETS1, ATR, ATP8B1, AMHR2, MAP2K1, CDK2, PCDH9,
TIMP2, DSG4, ARID1A, RAC1, C8G, NHEJ1, SAMHD1, TSPYL2, PTEN, ACOT1, CTSG, SIGLEC7, CDH26, TRAF4, DDX11, PCDHGA2, SCARF1, GBA2, PAWR, CAMK1, TLR6, SH3PXD2B, TEX14, HIP1, SYTL1,
CD8B, TSC1, SH2D2A, BTLA, FER, IL20, FOLR2, SRGN, PRKAB1, ALB, CCNB2, CCND1, SH2D6, LAT, PCDHGA3, PSMD10, CD22, RSF1, KLHL6, KHDRBS1, NRG1, EPHB6, SLC19A1, CYP2F1, SPTAN1,
COPB1, ADNP, GNB2, CDC37, ARHGAP4, MECOM, PTPRC, LRRC8A, CCR9, CDH3, IRAK3, IL17F, B3GNT5, USP4, RPS3, DNAJA3, USP28, PIK3C2G, FADS2B, S100A7, MKNK1, PRP4K, DUSP10, ADK, TMPRSS6,
HHEX, DEGS1, IL15RA, ACOD1, PSMD1, DDR1, RAG2, NBR1, DDB1, MGST2, HCRTR2, CYLD, CAP1, SLC32A1, NCAM2, LPAR3, TBX1, ITGB8, SMAD4, RIPK3, PLK1, MDFI, BMP10, GGA2, CYP2J2,
PAK1, SBDS, TCF7L2, NPY1R, CYP4F2, IL31RA, IL21, GHRH, RAPGEF1, CIITA, RAB26, TAOK2, ITGA4, HERC5, USF2, SEPTIN5, MZB1, BMPR1B, BARHL1, UBASH3A, MAP3K12, DICER1, MAPRE1, VAV3, TOB2,
TNFRSF11A, CCN1, ONECUT1, IGBP1, GUCY2C, GRAP2, RNPEP, CDKN2A, SLC38A10, ARHGAP25, RPS6KA3, ARHGDIB, NFKBID, EIF2AK3, SQSTM1, GNPAT, EOMES, HNRNPA1, NPAS2, OTP, NR0B2, B4GALT1, ACVR2A, LMX1B, LMTK1,
CYP4F3, CDHR5, IGFBP3, CLSTN3, ARL6IP5, ACVR2B, TGFBR3, LMCD1, CCL22, TRERF1, PIN1, CDH9, ARID5B, UNC93B1, HLA-DRA, GNA15, MCCC1, STAT6, MAP2K5, F2, CDK7, EPHA3, CLK1, TRIM13, PRG3,
PCDH10, CDKL1, AXL, SLC38A5, PRKAR1A, IRAK1, CFB, NOX1, MASP1, DEF6, DUSP2, ANAPC4, CD93, ELL3, HCLS1, AWAT2, FA2H, UNC13C, CCL20, ELANE, GTF2I, PDZK1, ERCC6, RPS6KA6, TLR8,
SUSD1, ESR2, HNF1B, TLR4, NEXN, CCR10, ARHGAP17, PDE4C, ROBO1, EPGN, TRAF1, ERG, CLU, IL18, CCL25, NAP1L1, UTS2R, UBE3A, HRG, PKIA, GAS7, GRK3, PSME1, RPS6KB1, ALOXE3,
TNFSF13, RASA3, PRKDC, MRE11, CLEC4A, GNAS, CD274, PKM, LDLRAP1, PTPN6, RIN2, C1RL, PRKCQ, BANF1, ADCY7, PKN2, MPP1, RGS3, ATG7, ITGB1BP1, FAR1, TLR9, SEMA4D, B2M, DLC1,
TNFSF10, CCL2, DUSP19, HPX, FGFR2, MAPK14, LILRB1, RAB8A, SOCS5, TRPV4, IL6, HS3ST5, SRPK2, MMP12, KLK8, PCDHGC5, YWHAB, ATP1A1, DMBX1, ADIPOQ, RELA, TEK, BMX, SFN, XRCC6,
NCR1, FASLG, MDFIC, KDR, DSG3, CACNA1A, PCDH18, RAC2, TP73, EXOC1, IDO1, CCNB1, SOCS4, STAT5B, ATF7IP, GIPR, PCDHGB6, SPEN, ROS1, MAST2, ESR1, ABL1, IRF4, GMDS, BCAP31,
ZC3H7B, SOCS1, CDK1, PCDHB10, RASGRP4, DPYSL2, RPS6KA1, IL26, APOA1, PBX1, LTBP4, ZC3H8, DAB1, FAXDC2, ITCH, CACNB3, LYN, CFHR1, C1R, TRIM15, CDH15, EDA2R, DCLK1, THBS4, TRIOBP,
SPN, EDARADD, LY6D, RIN1, CFL1, IL10, RCOR1, ITGBL1, HRH2, CCL17, STXBP2, SLC6A2, ABI3, VCAM1, BLK, VDR, PDE8B, BUB1B, VAPA, KMT2A, CLEC4M, ACD, BLNK, ENG, RNPEPL1,
WAS, KCNK5, PDE5A, MAP3K10, SIGLEC1, PCDHB13, INHBA, MYC, TRAIP, ADAP2, FCGR2A, C6, S100A12, LRRC17, SIPA1, POU2AF1, DOCK2, DUSP7, NCOR1, NRAS, SLC44A1, TARDBP, MARK4, ITGA2, F11R,
SRPK1, WAPL, ADRA2B, ADRA2A, ZEB1, PCDH15, LMBRD1, FSTL3, AIDA, BARX2, TGFBR2, IL7R, PKNOX1, CUL1, C8B, CRYM, WDTC1, EGFL7, PIK3CD, SLC6A3, CD300LF, VWF, CCR3, FGF12, TRIB1,
KMT2E, AVP, EPB42, PTPN7, AKTIP, PLD1, IFNAR1, ADORA2B, CCND2, NFATC2, STK35, AKR1C3, STAP2, CHEK1, DNM2, C4B, CDK5RAP3, PINK1, LCP1, SYT7, BABAM1, BMPR2, PTPRF, PCDHGC3, XCR1,
TNK1, PIF1, PDSS1, CSF3R, PRKN, IL18RAP, NLRP1, RBCK1, MFGE8, PRKD3, PML, ACSM3, NEK2, PIM1, STX3, DGKA, LIFR, PRKCZ, FPR3, SPI1, HTR2A, STK17B, RAB3C, SIRPG, CRCP,
HSD17B8, ELOVL7, STRADA, PTGDS, PODXL, CDHR2, IL21R, TRADD, CD9, AGTR1, HIPK3, HOXA3, MYH9, CD55, ABHD5, CH25H, PDIK1L, SYTL2, STXBP1, SPRY4, VNN1, SIRPA, GALNT2, EBI3, BMP1,
FCER2, PLEKHG1, C5AR1, MCC, ITPKB, HTR1B, MAPK7, SIRT1, PLK3, PACSIN3, CYBB, STAT2, NEDD4, RIGI, LRRN3, PTPRO, IL12RB1, PTPA, PLEKHA2, OSTM1, SET, SHB, ZFYVE28, HDAC2, ANKK1,
SSTR5, PACSIN2, TSPAN8, THBS1, OGA, SEC23B, CARD19, CD84, GP6, BRCA1, RAD23B, MSH2, CDO1, RASSF1, PLA2G5, TBX3, PEX5L, IRS1, LIG4, SLAMF1, PDGFB, DGKQ, EIF2AK1, BCL2, CRNN,
AIM2, IRF8, STAT3, RELB, GMIP, MAP4K1, NCK1, RAB3A, PCDHB1, GNA13, PIK3CG, BCR, EMB, NUMB, PDGFA, BCL2L1, GLA, COL6A2, ALOX15, SCFD1, MC2R, C7, RARA, FAT3, JAG1,
MAPKAPK2, OSTF1, POLR3C, TP63, ALOX15B, SYT9, RAD50, F2RL1, TRPV6, C1QTNF2, BMP7, NKX2-3, SAMD4A, RIPK1, YES1, SLC25A5, LRRK2, RNF8, NOVA1, HNF1A, ITGAE, SCPEP1, MAPK8IP1, ADAM10, PSME3,
SYNCRIP, RB1, PIK3AP1, CD79A, POLH, PROK2, AXIN1, FOS, HSH2D, THEMIS2, GRAP, TNK2, RUNX3, PPM1A, XRCC4, NTRK3, LTBR, CRHR1, DAPK1, CANT1, MAPK13, GRB7, CCL23, ROCK1, HRH3,
ZNF160, CD74, PAK3, ANXA3, RPS6KA4, APC, CASS4, RAB14, ARAP1, SAMSN1, GLI3, VAMP7, PICALM, CXCL13, LY86, AMIGO2, POLR2A, FERMT3, CREB1, IL4R, BCL10, IL16, CCDC88C, NCKAP1L, CADPS2,
SLC36A1, RNASE2, DKK3, ADAM11, IL10RA, CD44, TUBA1A, COL14A1, IGF2BP3, NCF1B, SH3D19, WNT5A, ACVR1, ARX, EPHB1, PIK3C2A, OS9, HLA-DPA1, CD180, ITGAX, ARHGEF1, CDH17, PPARGC1A, CD81, ITGB1,
CFHR5, SYT6, ACKR4, MCAT, TUBA1C, HIPK2, DOC2B, PACSIN1, PLA2G4C, DIPK2B, DLL4, NDRG1, PTPN22, STK26, TYK2, CDCA7L, RUBCN, DCAF1, EP300, SKAP1, MAP3K3, KCNN4, NPTN, DBH, DCLRE1C,
CC2D1A, EGR1, PSEN2, MAS1, MAPK15, PPP2CA, XCL2, RAB5B, CD4, MAP3K11, RAG1, CSTA, JUN, SLC1A4, PCLO, AHSG, CCK, RFX3, ITGB6, FRMD4B, RPL22, STRN, TNFRSF19, STAT5A, PRKAG2,
JAM2, PLA2G2A, AKR1C2, PGF, C4BPA, ZYX, DOCK5, ITGA7, SNX17, CDK13, CDK8, SIK3, GRIN2B, MAP2K7, CAMK2G, SMPD3, APOA4, SPATA13, EGF, TNFSF14, DVL2, TIAM1, OXTR, CTNNBL1, CMTM6,
MAP4K2, C2CD3, TAOK3, ARFGAP3, RICTOR, LITAF, ERBB4, TMED10, CXCR1, HSP90B1, FAR2, DUSP16, NEK7, ELF4, CCR6, CALCA, ATP7A, DMBT1, ILDR2, PPT1, NPHP1, FYN, NFKB2, SMAD7, TIA1,
PARD3, SEMA4C, BCL3, MMP9, AP2A2, MIXL1, PLEKHA7, ZMIZ1, ASPH, PHLDA3, CNR1, NCF2, CNKSR3, LIN28A, CDH23, CCNA2, EPHA6, CCL21, LPAR1, TAF4, CERK, GJA1, ALX1, PRKAB2, CLCF1,
DGCR8, TPD52, PCDH7, GNB4, CHRNA3, ICMT, RBP4, INHA, CALCOCO2, RBL1, TMEM161A, CD3E, BMI1, LCK, GTPBP4, P2RX2, GBX2, MADCAM1, ARAF, CD3G, CTBP1, TXN, AGT, XPO1, PRKACB,
CD19, F10, P2RX1, TLR5, SCN8A, NCF4, UNC13D, RINL, LMO2, CFI, ZFYVE16, HOXD3, IL12A, CHRNA7, CXCR2, NFKBIB, IGSF6, FGD6, FADS1, TAF1, JUP, UIMC1, CCL1, MERTK, INPPL1,
GNB1, TLR7, PRKCD, EIF4A3, FLT4, GGT5, CCL11, LIMK2, PDCD4, CNTF, PIM2, ADAMTS13, CD28, DAZL, AP2M1, PPARGC1B, PAG1, SSH1, GADD45A, MAP3K8, CR2, CSK, MYO1E, PTH1R, STX11,
BLOC1S6, PTPRJ, PLP1, ERN1, CDH1, SPINK5, MAP2K2, ALOX5, FKBP8, UNC13B, RASA1, TNIK, SNX13, UBE2I, LIMD2, CADM1, IL23A, LATS1, PLEKHA1, TRIM36, GRK2, SH3KBP1, SHOC2, NEK8, BPI,
DERL1, C1QA, RNF135, TIGIT, DHX9, ESAM, NCF1, SYNJ1, GRB14, SMAD2, NOD2, RYK, BCCIP, SPRED3, PRKD1, MAP2K6, CARD8, MLH1, CEBPA, ZNF287, INPP5K, CD86, PI4K2A, PLOD1, SPHK1,
FFAR1, KSR1, CDK6, PCDHGA10, STKLD1, MEX3B, GABBR1, EPHA10, PECR, RXRA, FCHSD1, GPAM, ACOT4, TP53RK, TRIM72, CLTC, EDN3, DOCK8, HDAC4, SLC35D1, STON1, TNS3, PTPRU, AKAP17A, TTK,
PARK7, CD63, DAPK3, ERBIN, L3MBTL1, GRN, GLI1, FRS2, MEN1, MADD, CD209, USP1, SLIT3, TARBP2, RGS1, HDAC6, UCP2, DUSP8, SF3B2, LBP, PIK3R4, CD2, CDC7, CDK3, CSNK1G1,
E2F3, RFX6, SBNO2, LMTK2, S1PR2, CDH8, PDGFD, NCK2, SH2B3, MALT1, NTN1, DIPK1A, NOS2, P2RX3, ITSN1, FCGR1BP, ADRA2C, PILRB, IRS2, ANGPTL3, PIK3R5, CCL4, GAB3, PTPN1, SFTPD,
CRIPTO, VNN2, RC3H1, CDC42, SCG2, ITGAD, ARRB1, PILRA, AIP, SCYL3, YWHAZ, PCSK9, CXCL16, CBLC, MAP3K1, IFNLR1, PLAUR, EEF1E1, GAL, PCDH17, PI4KA, PRKCG, STAC3, HOXB7, RAD23A,
CPT2, SAMD8, PNP, ADAMDEC1, DNMBP, HDAC9, CAPG, EXOC4, PLSCR1, CLK4, SMARCC1, ARHGEF40, TEC, GNAQ, PIAS4, FXYD5, SART1, MKNK2, CSF1R, TUBG1, RPA1, IL33R, LAG3, RUNX1, IL3,
HOXA7, ATP1B1, DUSP9, ACAP2, PTGES2, MAPK8, PAK2, PTX3, EFNA1, IL17RA, SH2D3A, EPHA4, CDH12, EPHA7, PHIP, ADRB2, HTR1D, FOXA2, PHKG2, PCDHB9, NF2, MAPK8IP3, MAP3K9, NOTCH1, BRCC3,
FGF19, TRIM16, ITGA2B, CSTB, PCDHGA9, UCN3, CCL13, NCS1, CERCAM, MED1, GHR, TESK2, CD46, CD40LG, FLNA, TAB2, DOK1, FADS6, STK38L, IFNL1, GRB10, LPCAT2, PSPH, HPGD, GRK6,
KLRK1, NFKB1
